quinacrine CTD 00006680
Homo sapiens, Enrichr library DSigDB

Set type: genes related to a drug: targets, kinase assay hits, perturbation signatures and literature links
Resource: http://tanlab.ucdenver.edu/DSigDB/DSigDBv1.0/

Genes (15):
ATAD5, BAX, DRD1, EHMT2, FEN1, MTOR, NPSR1, POLB, POLI, POLK, RGS4, STK33, TDP1, TP53, USP1
